Disease: campomelic dysplasia
Species: Danio rerio
Database: Alliance of Genome Resources disease annotations
Description: An osteochondrodysplasia that has material basis in heterozygous mutation in the SOX9 gene on chromosome 17q24 and that is characterized by congenital shortness and bowing of long tubular bones, especially in the lower extremities, as well as by hypoplastic scapulae, narrow iliac wings, and nonmineralized thoracic pedicles.
Identifier: DOID:0050463
Synonyms: campomelic dwarfism; campomelic dysplasias; campomelic syndrome; campomelic syndromes; camptomelic dysplasia; CMD1
Parent terms: is a autosomal dominant disease; is a osteochondrodysplasia; is a Musculoskeletal Abnormalities
Evidence codes: IEA electronic annotation; TAS traceable author statement

Associated genes (2):
- sox9a (SRY-box transcription factor 9a): implicated, TAS (tw37) PMID:12397114; TAS (hi1134Tg) PMID:12397114; TAS (hi1134Tg) PMID:16759393 | implicated via orthology, IEA based on SOX9 (Hsa), Sox9 (Mmu)
- sox9b (SRY-box transcription factor 9b): implicated via orthology, IEA based on SOX9 (Hsa), Sox9 (Mmu)
